CYP11A1 (Homo sapiens): relations recorded in curated interaction databases

CYP11A1 interacts with A2M (IntAct) [PMID 17174955]; ACTB (IntAct) [PMID 17174955]; ALPP (IntAct) [PMID 17174955]; APOD (IntAct) [PMID 17174955]; ARL8B (IntAct) [PMID 17174955]; ASAH1 (IntAct) [PMID 17174955]; ATP5F1A (IntAct) [PMID 17174955]; ATP5F1B (IntAct) [PMID 17174955]; ATP6V0D1 (IntAct) [PMID 17174955]; ATP6V1A (IntAct) [PMID 17174955]; ATP6V1B2 (IntAct) [PMID 17174955]; AZU1 (IntAct) [PMID 17174955]; CAPN6 (IntAct) [PMID 17174955]; CKMT1A (IntAct) [PMID 17174955]; CKMT1B (IntAct) [PMID 17174955]; CTSG (IntAct) [PMID 17174955]; CYP11B2 (HPRD) [PMID 10411633]; CYP19A1 (IntAct) [PMID 17174955]; DDOST (IntAct) [PMID 17174955]; DLST (IntAct) [PMID 17174955]; FDX1 (BioGRID/HPRD) [PMID 1429635, 1917982]; GAPDH (IntAct) [PMID 17174955]; GBA1 (IntAct) [PMID 17174955]; GLB1 (IntAct) [PMID 17174955]; GUSB (IntAct) [PMID 17174955].
CYP11A1 interacts with HSPA5 (IntAct) [PMID 17174955]; HSPD1 (IntAct) [PMID 17174955]; MAOA (IntAct) [PMID 17174955]; MPO (IntAct) [PMID 17174955]; NLGN3 (IntAct/BioGRID) [PMID 25464930]; PRTN3 (IntAct) [PMID 17174955]; SCARB2 (IntAct) [PMID 17174955]; SLC25A5 (IntAct) [PMID 17174955]; SLC25A6 (IntAct) [PMID 17174955]; SMAD2 (BIND/IntAct/BioGRID/HPRD) [PMID 15231748]; SMAD3 (BIND/IntAct/BioGRID/HPRD) [PMID 15231748]; SMAD9 (BIND/IntAct/BioGRID/HPRD) [PMID 15231748]; STS (IntAct) [PMID 17174955]; TPP1 (IntAct) [PMID 17174955]; VDAC1 (IntAct) [PMID 17174955].